# X-linked intellectual disability, Cabezas type

Organism: Homo sapiens
Source: Orphanet rare diseases and associated genes

An X-linked syndromic intellectual disability characterized by developmental delay, intellectual disability (ID) with severe speech impairment, and short stature. Variable additional clinical features have been associated, including behavioral disturbances, gait abnormalities, tremor, seizures, hypogonadism, truncal obesity, unspecific facial dysmorphism, and small hands and feet.

Associated genes (1):
- CUL4B (cullin 4B): disease-causing germline mutation(s), PMID:17236139 PMID:2000245

Identifier: ORPHA:85293
Parent terms: is a Multiple congenital anomalies/dysmorphic syndrome-intellectual disability; is a Genetic multiple congenital anomalies/dysmorphic syndrome-intellectual disability
